Relations of Homo sapiens GRWD1 in curated interaction databases, through Pathway Commons

GRWD1 interacts with AATK (IntAct/BioGRID) [PMID 35384245]; ACACB (BioGRID) [PMID 37689310]; ADAR (BioGRID) [PMID 29991511]; AFG3L2 (BioGRID) [PMID 29991511]; AIFM1 (BioGRID) [PMID 29991511]; ALDH1L2 (BioGRID) [PMID 29991511]; ANLN (BioGRID) [PMID 31586073]; ARIH2 (BioGRID) [PMID 31253590]; ATAD3A (BioGRID) [PMID 29991511]; ATAD3B (BioGRID) [PMID 29991511]; ATG16L1 (BioGRID) [PMID 30196744]; ATL3 (BioGRID) [PMID 35271311]; ATP1A1 (BioGRID) [PMID 29991511]; ATP1A3 (BioGRID) [PMID 29991511]; AXL (IntAct/BioGRID) [PMID 35384245]; BAG6 (BioGRID) [PMID 29991511]; BCCIP (BioGRID) [PMID 22939629]; BCLAF1 (BioGRID) [PMID 29991511]; BIRC3 (BioGRID) [PMID 30948266]; BMS1 (BioGRID) [PMID 29991511]; BMX (IntAct/BioGRID) [PMID 31980649]; BRD7 (BioGRID) [PMID 30940648]; C8orf33 (BioGRID) [PMID 33961781, 35271311]; CAD (BioGRID) [PMID 29991511]; CAND1 (IntAct/BioGRID) [PMID 21145461].
GRWD1 interacts with CCNB1 (BioGRID) [PMID 27030811]; CCT2 (BioGRID) [PMID 29991511, 37689310]; CCT3 (BioGRID) [PMID 29991511]; CCT4 (BioGRID) [PMID 29991511]; CCT5 (BioGRID) [PMID 29991511, 37689310]; CCT6A (BioGRID) [PMID 29991511, 37689310]; CCT7 (BioGRID) [PMID 29991511]; CCT8 (BioGRID) [PMID 29991511]; CD247 (IntAct) [PMID 24502978]; CDC42 (BioGRID) [PMID 31478661, 31871319]; CDC5L (BioGRID) [PMID 29991511]; CDC6 (BioGRID) [PMID 25990725, 29991511]; CDIPT (BioGRID) [PMID 29991511]; CDT1 (BioGRID) [PMID 18162579, 25990725]; CEP170 (BioGRID) [PMID 29991511]; CEP57 (BioGRID) [PMID 23443559]; CEP76 (BioGRID) [PMID 23443559]; CFTR (IntAct) [PMID 36012204]; CGAS (BioGRID) [PMID 30471916]; CHD4 (BioGRID) [PMID 29991511]; CHMP4B (BioGRID) [PMID 31586073]; CHMP4C (BioGRID) [PMID 31586073]; CIT (BioGRID) [PMID 31586073]; CKAP5 (BioGRID) [PMID 29991511]; CLEC4D (BioGRID) [PMID 34709727].
GRWD1 interacts with CLEC4E (BioGRID) [PMID 34709727]; CLTC (BioGRID) [PMID 29991511]; CNOT1 (BioGRID) [PMID 29991511]; COIL (BioGRID) [PMID 34079125]; COP1 (IntAct) [PMID 17041588]; COPA (BioGRID) [PMID 29991511]; COPS5 (IntAct/BioGRID) [PMID 21145461]; CTSL (BioGRID) [PMID 34709727]; CUL1 (IntAct/BioGRID) [PMID 21145461]; CUL3 (IntAct/BioGRID) [PMID 21145461, 35563538]; CUL4A (IntAct/BioGRID) [PMID 17041588, 17079684, 36688959]; CUL4B (IntAct/BioGRID) [PMID 17041588, 23238014, 30945288, 35831314]; DCAF13 (BioGRID) [PMID 29499938]; DCAF6 (BioGRID) [PMID 36688959]; DCTN1 (BioGRID) [PMID 29991511]; DDB1 (BioGRID) [PMID 17079684, 29991511, 35831314, 37689310]; DDRGK1 (BioGRID) [PMID 32807901]; DDX1 (BioGRID) [PMID 29991511]; DDX18 (BioGRID) [PMID 26344197, 29991511]; DDX21 (BioGRID) [PMID 29991511]; DDX24 (BioGRID) [PMID 26344197]; DDX27 (BioGRID) [PMID 29991511]; DDX50 (BioGRID) [PMID 29991511]; DDX51 (BioGRID) [PMID 29991511]; DDX56 (BioGRID) [PMID 26344197].
GRWD1 interacts with DHX15 (BioGRID) [PMID 29991511]; DHX30 (BioGRID) [PMID 29991511]; DHX9 (BioGRID) [PMID 29991511]; DIMT1 (BioGRID) [PMID 26344197]; DNAJA1 (BioGRID) [PMID 29991511]; DNAJA2 (BioGRID) [PMID 29991511]; DNAJA3 (BioGRID) [PMID 29991511]; DNAJC2 (BioGRID) [PMID 33957083]; DOT1L (BioGRID) [PMID 20431927, 35850772]; DPM1 (BioGRID) [PMID 29991511]; DSP (BioGRID) [PMID 37689310]; DTL (IntAct) [PMID 17041588]; DTWD2 (BioGRID) [PMID 29991511]; DYNC1H1 (BioGRID) [PMID 29991511]; E2F4 (BioGRID) [PMID 35253629]; E2F7 (BioGRID) [PMID 29991511]; EEF1A2 (BioGRID) [PMID 29991511]; EEF2 (BioGRID) [PMID 29991511]; EFTUD2 (BioGRID) [PMID 28515276]; EIF3B (BioGRID) [PMID 29991511]; EIF3C (BioGRID) [PMID 29991511]; EIF4G1 (BioGRID) [PMID 29991511]; EIF4G3 (BioGRID) [PMID 29991511]; ELP1 (BioGRID) [PMID 29991511]; EMD (BioGRID) [PMID 29991511].
GRWD1 interacts with EP300 (BioGRID) [PMID 33742100]; EPHA1 (IntAct/BioGRID) [PMID 35384245]; EPRS1 (BioGRID) [PMID 29991511]; ESR1 (IntAct/BioGRID) [PMID 20348541, 31527615]; ESR2 (BioGRID) [PMID 29509190]; ESYT2 (BioGRID) [PMID 29991511]; EWSR1 (BioGRID) [PMID 24999758]; EXOSC10 (BioGRID) [PMID 29991511]; EXOSC6 (BioGRID) [PMID 29991511]; FAF1 (BioGRID) [PMID 28443643]; FAS (BioGRID) [PMID 34917906]; FASN (BioGRID) [PMID 29991511]; FGFR3 (IntAct/BioGRID) [PMID 35384245]; FLNA (BioGRID) [PMID 37689310]; FLT1 (IntAct/BioGRID) [PMID 35384245]; FLT3 (IntAct/BioGRID) [PMID 35384245]; FLT4 (IntAct/BioGRID) [PMID 35384245]; FZR1 (BioGRID) [PMID 33306668]; G3BP1 (IntAct) [PMID 34901782]; GABARAP (IntAct) [PMID 20562859]; GABARAPL1 (IntAct) [PMID 20562859]; GABARAPL2 (IntAct) [PMID 20562859]; GAPDH (BioGRID) [PMID 29991511]; GCN1 (BioGRID) [PMID 29991511]; GET3 (BioGRID) [PMID 29991511].
GRWD1 interacts with GRB10 (IntAct/BioGRID) [PMID 31980649]; GRB2 (IntAct) [PMID 12577067]; GRK5 (BioGRID) [PMID 22952844]; GTF3C3 (BioGRID) [PMID 29991511]; GTPBP4 (BioGRID) [PMID 26344197]; H1-10 (BioGRID) [PMID 29991511]; H1-2 (BioGRID) [PMID 29991511]; H1-3 (BioGRID) [PMID 29991511]; H2AC11 (BioGRID) [PMID 29991511]; H2AC13 (BioGRID) [PMID 29991511]; H2AC15 (BioGRID) [PMID 29991511]; H2AC16 (BioGRID) [PMID 29991511]; H2AC17 (BioGRID) [PMID 29991511]; H3C1 (BioGRID) [PMID 34933446]; H3C10 (BioGRID) [PMID 34933446]; H3C11 (BioGRID) [PMID 34933446]; H3C12 (BioGRID) [PMID 34933446]; H3C2 (BioGRID) [PMID 34933446]; H3C3 (BioGRID) [PMID 34933446]; H3C4 (BioGRID) [PMID 34933446]; H3C6 (BioGRID) [PMID 34933446]; H3C7 (BioGRID) [PMID 34933446]; H3C8 (BioGRID) [PMID 34933446]; H4C1 (BioGRID) [PMID 30804502]; H4C11 (BioGRID) [PMID 30804502].
GRWD1 interacts with H4C12 (BioGRID) [PMID 30804502]; H4C13 (BioGRID) [PMID 30804502]; H4C14 (BioGRID) [PMID 30804502]; H4C15 (BioGRID) [PMID 30804502]; H4C16 (BioGRID) [PMID 30804502]; H4C2 (BioGRID) [PMID 30804502]; H4C3 (BioGRID) [PMID 30804502]; H4C4 (BioGRID) [PMID 30804502]; H4C5 (BioGRID) [PMID 30804502]; H4C6 (BioGRID) [PMID 30804502]; H4C8 (BioGRID) [PMID 30804502]; H4C9 (BioGRID) [PMID 30804502]; HACE1 (BioGRID) [PMID 29991511]; HADHA (BioGRID) [PMID 29991511]; HCFC1 (BioGRID) [PMID 29991511]; HDGF (IntAct/BioGRID) [PMID 21907836]; HEXIM1 (BioGRID) [PMID 29845934]; HNF4A (BIND) [PMID 14988562]; HNRNPA0 (BioGRID) [PMID 29991511]; HNRNPC (BioGRID) [PMID 29991511]; HNRNPM (BioGRID) [PMID 29991511]; HP1BP3 (BioGRID) [PMID 29991511]; HSP90AA1 (BioGRID) [PMID 29991511]; HSP90AB1 (BioGRID) [PMID 29991511]; HSPA4 (BioGRID) [PMID 29991511].
GRWD1 interacts with HSPA4L (BioGRID) [PMID 29991511]; HSPH1 (BioGRID) [PMID 29991511]; HUWE1 (BioGRID) [PMID 29991511]; IARS1 (BioGRID) [PMID 29991511]; IFI16 (BioGRID) [PMID 25665578, 25693804, 31665637]; IFITM1 (BioGRID) [PMID 34709727]; IFITM3 (BioGRID) [PMID 34709727]; ILF2 (BioGRID) [PMID 29991511]; ILF3 (BioGRID) [PMID 29991511]; IMMT (BioGRID) [PMID 29991511]; INSRR (IntAct/BioGRID) [PMID 35384245]; IPO7 (BioGRID) [PMID 29991511, 35271311]; IQGAP1 (BioGRID) [PMID 29991511]; IQGAP2 (BioGRID) [PMID 29991511]; IRS4 (BioGRID) [PMID 29991511]; JUN (IntAct) [PMID 25609649]; KIF14 (BioGRID) [PMID 31586073]; KIF23 (BioGRID) [PMID 31586073]; KMT2A (BioGRID) [PMID 34933446]; KMT2D (BioGRID) [PMID 34933446]; KMT2E (BioGRID) [PMID 26678539]; KRAS (BioGRID) [PMID 34079125]; LARP7 (BioGRID) [PMID 29845934]; LIN28A (IntAct) [PMID 34816099]; LNX1 (BioGRID) [PMID 29121065].
GRWD1 interacts with LPIN2 (BioGRID) [PMID 37689310]; LRPPRC (BioGRID) [PMID 29991511]; LUC7L (BioGRID) [PMID 37689310]; MAFB (BioGRID) [PMID 31822558]; MAGED2 (BioGRID) [PMID 29991511]; MAP1LC3A (IntAct) [PMID 20562859]; MAP3K14 (IntAct) [PMID 14743216]; MAP7 (BioGRID) [PMID 29991511]; MARS1 (BioGRID) [PMID 29991511]; MATR3 (BioGRID) [PMID 29991511]; MCM7 (BioGRID) [PMID 25990725, 29991511]; MDH2 (BioGRID) [PMID 29991511]; MECOM (BioGRID) [PMID 30462309]; MEN1 (BioGRID) [PMID 35850772]; MEPCE (BioGRID) [PMID 29845934]; MERTK (IntAct/BioGRID) [PMID 35384245]; METTL18 (BioGRID) [PMID 23349634]; MGA (BioGRID) [PMID 29991511]; MLLT11 (BioGRID) [PMID 37689310]; MNDA (IntAct/BioGRID) [PMID 25665578]; MOV10 (BioGRID) [PMID 22658674]; MRPS28 (BioGRID) [PMID 29991511]; MRPS9 (BioGRID) [PMID 29991511]; MTDH (BioGRID) [PMID 29991511]; MTREX (BioGRID) [PMID 29991511].
GRWD1 interacts with MYBBP1A (BioGRID) [PMID 29991511]; MYC (BioGRID) [PMID 30415952, 36424410]; MYO1B (BioGRID) [PMID 29991511]; NACA (BioGRID) [PMID 29991511]; NAT10 (BioGRID) [PMID 29991511]; NCL (BioGRID) [PMID 27049334]; NKRF (BioGRID) [PMID 29991511]; NOC2L (BioGRID) [PMID 26344197, 29991511]; NOL10 (BioGRID) [PMID 26344197]; NOM1 (BioGRID) [PMID 29991511]; NOP2 (BioGRID) [PMID 29991511]; NPM1 (BioGRID) [PMID 23402259, 35271311, 37689310]; NR2C2 (BioGRID) [PMID 30463901]; NR4A1 (BioGRID) [PMID 33087562]; NSUN2 (BioGRID) [PMID 29991511]; NUDCD1 (IntAct) [PMID 29021621]; NUPR1 (BioGRID) [PMID 32780723]; NXF1 (BioGRID) [PMID 22658674]; OGT (BioGRID) [PMID 32994395]; PCAT1 (BioGRID) [PMID 31903119]; PCBP1 (BioGRID) [PMID 29991511]; PCBP2 (BioGRID) [PMID 29991511]; PCNA (BioGRID) [PMID 29991511]; PDCD11 (BioGRID) [PMID 29991511]; PDCL3 (BioGRID) [PMID 37689310].
GRWD1 interacts with PFDN5 (BioGRID) [PMID 37689310]; PFDN6 (BioGRID) [PMID 37689310]; PHB1 (BioGRID) [PMID 27025967]; PHGDH (BioGRID) [PMID 29991511]; PLEKHA4 (BioGRID) [PMID 31091453]; POLR1D (BioGRID) [PMID 26344197]; POLR1E (BioGRID) [PMID 26344197]; POLR1G (BioGRID) [PMID 34079125]; POLR2B (BioGRID) [PMID 29991511]; POLRMT (BioGRID) [PMID 29991511]; PPM1A (BioGRID) [PMID 29991511]; PPM1G (IntAct/BioGRID) [PMID 28330616]; PPP1CB (BioGRID) [PMID 29991511]; PPP1CC (BioGRID) [PMID 29991511]; PPP4R1 (BioGRID) [PMID 37689310]; PRKAR1A (IntAct/BioGRID) [PMID 31980649]; PRKCZ (BioGRID) [PMID 29491746]; PRKDC (BioGRID) [PMID 29991511]; PRKN (BioGRID) [PMID 35256949, 35509820]; PRMT1 (BioGRID) [PMID 29991511, 34728620]; PRPF8 (BioGRID) [PMID 28515276]; PSMD2 (BioGRID) [PMID 29991511]; PTPRR (IntAct/BioGRID) [PMID 31980649]; QARS1 (BioGRID) [PMID 29991511]; RAC1 (BioGRID) [PMID 31871319].
GRWD1 interacts with RAC2 (BioGRID) [PMID 31871319]; RACK1 (BioGRID) [PMID 29991511]; RARA (BioGRID) [PMID 23402259, 35271311, 37689310]; RBM11 (BioGRID) [PMID 37689310]; RBM19 (BioGRID) [PMID 26344197]; RBM28 (BioGRID) [PMID 29991511]; RC3H1 (BioGRID) [PMID 30209976]; RC3H2 (BioGRID) [PMID 30209976]; RCL1 (BioGRID) [PMID 29991511]; RECQL4 (BioGRID) [PMID 29229926]; RFC1 (BioGRID) [PMID 29991511]; RFC2 (BioGRID) [PMID 29991511]; RFC3 (BioGRID) [PMID 29991511]; RFC4 (BioGRID) [PMID 29991511]; RFC5 (BioGRID) [PMID 29991511]; RHOA (BioGRID) [PMID 31871319]; RHOBTB1 (BioGRID) [PMID 31871319]; RHOBTB2 (BioGRID) [PMID 31871319]; RHOD (BioGRID) [PMID 31871319]; RHOF (BioGRID) [PMID 31871319]; RHOG (BioGRID) [PMID 31871319]; RHOH (BioGRID) [PMID 31871319]; RHOJ (BioGRID) [PMID 31871319]; RHOU (BioGRID) [PMID 31871319]; RIF1 (BioGRID) [PMID 29991511].
GRWD1 interacts with RIOK1 (BioGRID) [PMID 21081503]; RNF113A (BioGRID) [PMID 35819319]; ROR1 (IntAct/BioGRID) [PMID 35384245]; RPL10 (BioGRID) [PMID 29991511]; RPL10A (BioGRID) [PMID 29991511]; RPL11 (BioGRID) [PMID 27856536, 29991511, 31903119]; RPL12 (BioGRID) [PMID 29991511]; RPL13 (BioGRID) [PMID 29991511]; RPL13A (BioGRID) [PMID 29991511]; RPL14 (BioGRID) [PMID 29991511]; RPL17 (BioGRID) [PMID 29991511]; RPL18 (BioGRID) [PMID 29991511]; RPL18A (BioGRID) [PMID 29991511]; RPL21 (BioGRID) [PMID 29991511]; RPL22 (BioGRID) [PMID 29991511]; RPL23 (BioGRID) [PMID 29991511]; RPL23A (BioGRID) [PMID 29991511]; RPL24 (BioGRID) [PMID 29991511]; RPL26 (BioGRID) [PMID 29991511]; RPL27A (BioGRID) [PMID 29991511]; RPL28 (BioGRID) [PMID 29991511]; RPL3 (BioGRID) [PMID 29991511, 33961781, 37689310]; RPL31 (BioGRID) [PMID 29991511]; RPL32 (BioGRID) [PMID 29991511]; RPL34 (BioGRID) [PMID 29991511].
GRWD1 interacts with RPL37A (BioGRID) [PMID 29991511]; RPL4 (BioGRID) [PMID 29991511]; RPL5 (BioGRID) [PMID 29991511]; RPL6 (BioGRID) [PMID 29991511]; RPL7 (BioGRID) [PMID 29991511]; RPL7A (BioGRID) [PMID 29991511]; RPL7P32 (BioGRID) [PMID 29991511]; RPL8 (BioGRID) [PMID 29991511]; RPL9 (BioGRID) [PMID 29991511]; RPL9P7 (BioGRID) [PMID 29991511]; RPL9P8 (BioGRID) [PMID 29991511]; RPN1 (BioGRID) [PMID 29991511]; RPS11 (BioGRID) [PMID 29991511]; RPS13 (BioGRID) [PMID 29991511]; RPS15A (BioGRID) [PMID 29991511]; RPS17 (BioGRID) [PMID 29991511]; RPS18 (BioGRID) [PMID 29991511]; RPS2 (BioGRID) [PMID 29991511]; RPS23 (BioGRID) [PMID 29991511]; RPS3A (BioGRID) [PMID 29991511]; RPS6 (IntAct/BioGRID) [PMID 29568061, 29991511]; RRP1B (IntAct/BioGRID) [PMID 20926688, 37689310]; RRS1 (BioGRID) [PMID 37689310]; RSL1D1 (BioGRID) [PMID 29991511]; RUVBL1 (BioGRID) [PMID 29991511].
GRWD1 interacts with RUVBL2 (BioGRID) [PMID 29991511]; RYBP (IntAct) [PMID 34316702]; SART1 (BioGRID) [PMID 29991511]; SEC13 (BioGRID) [PMID 35271311]; SETD1A (BioGRID) [PMID 34933446]; SF3B1 (BioGRID) [PMID 29991511]; SF3B2 (BioGRID) [PMID 29991511]; SF3B3 (BioGRID) [PMID 29991511]; SFXN1 (BioGRID) [PMID 29991511]; SFXN4 (BioGRID) [PMID 29991511]; SLC25A1 (BioGRID) [PMID 29991511]; SLC25A10 (BioGRID) [PMID 29991511]; SLC25A11 (BioGRID) [PMID 29991511]; SLC25A12 (BioGRID) [PMID 29991511]; SLC25A21-AS1 (BioGRID) [PMID 36717926]; SLC25A22 (BioGRID) [PMID 29991511]; SLC25A3 (BioGRID) [PMID 29991511]; SMC2 (BioGRID) [PMID 29991511]; SMC4 (BioGRID) [PMID 29991511]; SND1 (BioGRID) [PMID 29991511]; SNRNP200 (BioGRID) [PMID 29991511]; SNRNP40 (IntAct) [PMID 17041588]; SNRNP70 (BioGRID) [PMID 29802200]; SNRPB (BioGRID) [PMID 29991511]; SPTAN1 (BioGRID) [PMID 29991511].
GRWD1 interacts with SPTLC1 (BioGRID) [PMID 35271311]; SRPK1 (BioGRID) [PMID 29991511]; SRSF9 (BioGRID) [PMID 29991511]; STAU1 (BioGRID) [PMID 30948266]; STIP1 (BioGRID) [PMID 33239621]; TCERG1 (BioGRID) [PMID 29991511]; TCP1 (BioGRID) [PMID 29991511, 37689310]; THRAP3 (BioGRID) [PMID 29991511]; TIMM50 (BioGRID) [PMID 29991511]; TMPRSS2 (BioGRID) [PMID 34709727]; TNIP2 (BioGRID) [PMID 27609421]; TOP1 (BioGRID) [PMID 12549820, 29991511]; TOP2A (BioGRID) [PMID 29991511]; TOP2B (BioGRID) [PMID 29991511]; TOP3B (BioGRID) [PMID 34709727]; TP53 (BioGRID) [PMID 23443559, 31545368]; TRIM11 (BioGRID) [PMID 34767673]; TRIM28 (BioGRID) [PMID 29991511]; TRIM31 (BioGRID) [PMID 34650049]; TRIM67 (BioGRID) [PMID 36215168]; TUBA1C (BioGRID) [PMID 29991511]; TUBA4A (BioGRID) [PMID 29991511]; U2SURP (BioGRID) [PMID 29991511]; UBA1 (BioGRID) [PMID 29991511]; UBC (BioGRID) [PMID 16196087].
GRWD1 interacts with UBE2O (BioGRID) [PMID 36273042]; UBE3C (BioGRID) [PMID 29991511]; UBR4 (BioGRID) [PMID 29991511]; UBR5 (BioGRID) [PMID 29991511]; UFL1 (BioGRID) [PMID 32807901]; UPF1 (BioGRID) [PMID 29991511]; URB1 (BioGRID) [PMID 29991511]; USP11 (BioGRID) [PMID 33567341]; USP14 (BioGRID) [PMID 30425250]; USP7 (BioGRID) [PMID 36243803]; VARS2 (BioGRID) [PMID 29991511]; VBP1 (BioGRID) [PMID 37689310]; VCP (BioGRID) [PMID 23443559, 29991511]; VHL (BioGRID) [PMID 21942715]; WDR26 (IntAct) [PMID 17041588]; WDR36 (BioGRID) [PMID 26344197]; WDR5 (IntAct/BioGRID) [PMID 17041588, 29991511, 34933446]; WDR5B (IntAct) [PMID 17041588]; WWP2 (BioGRID) [PMID 31048545]; XPO1 (BioGRID) [PMID 26673895, 29991511]; XRN2 (BioGRID) [PMID 29991511]; YTHDF2 (BioGRID) [PMID 29991511]; ZBTB2 (BioGRID) [PMID 33301849]; ZC3HAV1 (BioGRID) [PMID 29991511]; ZRANB1 (BioGRID) [PMID 35944360].
GRWD1 is in a complex with CUL4B (CORUM) [PMID 17041588]; DDB1 (CORUM) [PMID 17041588].